# Abnormal Vagina Epithelium Morphology MP:0001140

Organism: Mus musculus
Source: Enrichr library MGI Mammalian Phenotype Level 4 2024
Set type: genes associated with a phenotype
Resource: http://www.informatics.jax.org/

Genes (9):
- TP63
- Krt14 (keratin 14)
- Ncoa3 (nuclear receptor coactivator 3)
- Rab25 (RAB25, member RAS oncogene family)
- Fshr (follicle stimulating hormone receptor)
- Esr1 (estrogen receptor 1 (alpha))
- Kiss1 (KiSS-1 metastasis-suppressor)
- Apc (APC, WNT signaling pathway regulator)
- Gata5 (GATA binding protein 5)
